# PUNICAFOLIN

Organism: Homo sapiens
Source: Probes & Drugs

Targets (11):
- PRKCA (protein kinase C alpha): biochemical pActivity 5.4
- PRKCB (protein kinase C beta): biochemical pActivity 5.4
- PRKCD (protein kinase C delta): biochemical pActivity 5.4
- PRKCE (protein kinase C epsilon): biochemical pActivity 5.4
- PRKCG (protein kinase C gamma): biochemical pActivity 5.4
- PRKCH (protein kinase C eta): biochemical pActivity 5.4
- PRKCI (protein kinase C iota): biochemical pActivity 5.4
- PRKCQ (protein kinase C theta): biochemical pActivity 5.4
- PRKCZ (protein kinase C zeta): biochemical pActivity 5.4
- PRKD1 (protein kinase D1): biochemical pActivity 5.4
- PRKD3 (protein kinase D3): biochemical pActivity 5.4
